D-lactate dehydrogenase (cytochrome) activity
Escherichia coli K-12, Gene Ontology annotations

Catalysis of the reaction: (R)-lactate + 2 [Fe(III)cytochrome c] = 2 [Fe(II)cytochrome c] + 2 H+ + pyruvate.

Identifier: GO:0004458
Synonyms: (R)-lactate:ferricytochrome-c 2-oxidoreductase activity
Parent terms: is a oxidoreductase activity, acting on the CH-OH group of donors, cytochrome as acceptor; is a D-lactate dehydrogenase activity
Aspect: molecular function
Evidence codes: IBA biological aspect of ancestor; IEA electronic annotation

Genes annotated directly (3):
- dld (quinone-dependent D-lactate dehydrogenase): enables, IEA
- ydiJ (D-2-hydroxyglutarate dehydrogenase): enables, IBA
- ygcU (putative FAD-containing dehydrogenase): enables, IBA
